# Microcephaly, Short Stature, and Polymicrogyria with or without Seizures

Organism: Rattus norvegicus
Source: Rat Genome Database disease ontology annotations
Evidence codes: ISO sequence orthology

MSSP is caused by homozygous or compound heterozygous mutation in the RTTN gene on chromosome 18q22. (OMIM)

Genes annotated directly (1):
- Rttn (rotatin): ISO from OMIM; ISO from ClinVar PMID:16199547

Identifier: DOID:9003865
Synonyms: MICROCEPHALIC PRIMORDIAL DWARFISM DUE TO RTTN DEFICIENCY; MICROCEPHALY, SHORT STATURE, AND POLYMICROGYRIA; MSSP; RTTN-RELATED CONDITION; RTTN-RELATED DISORDERS
Parent terms: is a polymicrogyria; is a microcephaly; is a visual epilepsy; is a Growth Disorders; is a Dwarfism
